Organism: Drosophila melanogaster
Source: Gene Ontology annotations
Aspect: biological process
Evidence codes: IGI genetic interaction

Genes annotated directly (1):
- Xpc (Xeroderma pigmentosum, complementation group C): involved in, IGI with Msh6 PMID:25188408

GO term: meiotic mismatch repair involved in reciprocal meiotic recombination
A system for the identification and correction of base-base mismatches, small insertion-deletion loops, and regions of heterology that are present in duplex DNA formed with strands from two recombining molecules resulting in meiotic recombination. Meiotic recombination is the cell cycle process in which double strand breaks are formed and repaired through a double Holliday junction intermediate.
Identifier: GO:0010777
Parent terms: is a meiotic mismatch repair; part of reciprocal meiotic recombination
